Organism: Homo sapiens
Source: DIANA-TarBase v9 (part 1 of 3)

Targets supported by CLASH (5):
C20orf173 C5orf34 RAP1GAP2 XRCC6 ZXDC

Targets supported by CLASH, HITS-CLIP, PAR-CLIP (3):
KPNB1, DIDO1, EP300

Targets supported by CLASH, HITS-CLIP, PAR-CLIP, qCLASH (1):
- RPRD1A (regulation of nuclear pre-mRNA domain containing 1A)

Targets supported by CLASH, qCLASH (2):
- CNOT9 (CCR4-NOT transcription complex subunit 9)
- RPS8 (ribosomal protein S8)

Targets supported by Chimeric fragments (11):
- ZIC5 (Zic family zinc finger 5)
- TSHZ1 (teashirt zinc finger homeobox 1)
- KPNA2 (karyopherin subunit alpha 2)
- HOXA9 (homeobox A9)
- PNMA2 (PNMA family member 2)
- ELK4 (ETS transcription factor ELK4)
- NIP7 (nucleolar pre-rRNA processing protein NIP7)
- RPA3 (replication protein A3)
- SF3B5 (splicing factor 3b subunit 5)
- DYRK4 (dual specificity tyrosine phosphorylation regulated kinase 4)
- TSFM (Ts translation elongation factor, mitochondrial)

Targets supported by Chimeric fragments, HITS-CLIP (24):
- TSPYL1 (TSPY like 1)
- CALCOCO2 (calcium binding and coiled-coil domain 2)
- FZD6 (frizzled class receptor 6)
- SESN2 (sestrin 2)
- ZNF565 (zinc finger protein 565)
- WDR35 (WD repeat domain 35)
- SACK1D (scaffolding CK1 anchoring protein D)
- TMEM268 (transmembrane protein 268)
- ATF6B (activating transcription factor 6 beta)
- DCP2 (decapping mRNA 2)
- BCAT1 (branched chain amino acid transaminase 1)
- WIPF2 (WAS/WASL interacting protein family member 2)
- JPT2 (Jupiter microtubule associated homolog 2)
- CDKN1A (cyclin dependent kinase inhibitor 1A)
- DYRK1B (dual specificity tyrosine phosphorylation regulated kinase 1B)
- MAPK8 (mitogen-activated protein kinase 8)
- WTAP (WT1 associated protein)
- CCDC6 (coiled-coil domain containing 6)
- SREK1 (splicing regulatory glutamic acid and lysine rich protein 1)
- UBE2G1 (ubiquitin conjugating enzyme E2 G1)
- ZNF260 (zinc finger protein 260)
- ZNF829 (zinc finger protein 829)
- ARPC1A (actin related protein 2/3 complex subunit 1A)
- KATNAL1 (katanin catalytic subunit A1 like 1)

Targets supported by Chimeric fragments, HITS-CLIP, PAR-CLIP (43):
ZNF573, ZFAND6, ZNF268, MGAT2, UBE2K, INO80D, MED26, CPEB2, CDC6, GIGYF1, WEE1, USP36, HECTD1, ARID3A, MTF1, ANKRD52, TAOK1, CDCA4, ZNF146, TXNDC12, UHMK1, STC2, AMOTL1, AFF4, ZNF597,
ICMT, DCAF7, MLEC, RAN, ZNF700, TMED4, RLIM, ORMDL3, CNOT1, CCP110, ZNF281, ZNF180, ZNF778, PURB, PUM1, ZNF791, ZFP36L2, ZNF780A

Targets supported by Chimeric fragments, HITS-CLIP, PAR-CLIP, qCLASH (6):
ANKLE2, CDADC1, COPS2, MTCL1, TOMM20, ZIC2

Targets supported by Chimeric fragments, HITS-CLIP, qCLASH (2):
MAP3K1, RGMB

Targets supported by Chimeric fragments, PAR-CLIP (6):
CASP3, BEND4, SLC41A1, SKI, MUL1, ZNF44

Targets supported by Chimeric fragments, qCLASH (1):
TOLLIP

Targets supported by HITS-CLIP (4764):
PTCHD4, FAM181A, ZNF280B, BMAL2, ELF1, MRPL19, KCND3, MAP9, ALG10B, PPIP5K2, VCAN, ZNF66, LZTR1, SLC6A17, PKP4, PDZD4, OCRL, COBL, PCLO, OSER1, DBNDD2, BAZ1A, STRN, GTF2E1, MALSU1,
KCNH7, POLRMT, PELO, SH3D19, ADGRL2, GPR176, RABGAP1L, COBLL1, SPSB1, ZBTB44, PLPPR4, PPP2R2D, MAMDC2, PCDHAC1, ZNF462, MAGEH1, PARL, SLC16A10, RSBN1, PMP2, RAB4B-EGLN2, H4C11, PPP6R3, HECW2, ADIPOR1,
HABP4, EVI5, HYOU1, PTCH1, DYNC2H1, EIF4E3, ADGRG6, CC2D1A, DLG1, GOLIM4, DIRAS2, MAPKBP1, NSUN7, IFIT1, ZNF793, TOP3A, PHLPP2, KRT222, ATP1B2, ZNF157, RNF214, EHBP1L1, PTK2B, IL17RD, ENSG00000285827,
FBXW4, ADAM19, KIAA2013, ABTB2, MELK, PDGFA, TGFB2, TRMT1L, ARHGEF40, PPTC7, PCDHGA4, IL13RA1, ZNF442, ZNF625, WLS, EFNB1, RPS28, VPS28, CFAP206, BDP1, NSL1, CLCN5, PSG1, NES, SYDE2,
HDAC3, PLEKHA6, GATAD1, SYTL2, EDEM1, CPLX2, SLC3A2, WDR77, FHIT, CTTNBP2, ALOX5, ADHFE1, CARD10, DCAF11, AGT, YWHAH, PTTG1, ADD3, HEY1, TMEM59, DERPC, RBBP5, PLP1, THRB, MEX3B,
CPNE2, AASS, GATA3, PAG1, TRHDE, UBE2A, CDC7, KCNJ9, RHOBTB3, PTN, PYGL, PLCG2, FBXO7, LOXL2, NEK6, AEBP2, EFEMP2, JPH4, PTGES3L-AARSD1, IFT74, PGBD1, IGSF3, RRAGB, PAPSS2, TMEM256-PLSCR3,
B3GAT1, CCDC180, GPHN, TRPC1, ERG, FGF12, HRH2, ATXN2L, UGT8, PIGS, APPL2, MRPL13, KCTD8, UBL3, RANBP6, PEG3, EIF3L, RBM33, MANBA, CCDC68, KIF1B, ACTN2, CLMN, CNP, ACO1,
ZNF559-ZNF177, CD164, SCP2, UACA, APBB1, SP3, TECPR2, PER3, ELF2, GATD1, MAP3K8, RICTOR, MTLN, FILIP1, ATP8B1, IRGQ, ARL14EP, PLXND1, GMPS, BCAR3, FTSJ1, TBR1, GEMIN4, TMTC1, LMBR1,
TBX3, AIMP2, MAP6D1, DESI2, MEF2D, STXBP3, UGP2, MDN1, PLXNA4, SLC38A6, UVSSA, POLR2H, LMBRD1, MEMO1, FIZ1, PCDH17, DZIP3, GALNT1, ASB2, PAK3, KAT2A, PDGFC, RCCD1, COL27A1, BCL11B,
DUSP3, FCHO2, TMEM41B, TRAPPC13, ATP13A1, CCDC92, PHB2, NHSL3, KLF3, NEUROG2, CABIN1, PCDHGC4, FUCA2, RRN3, NECAB1, VLDLR, SCN4B, APLP1, TMEM238, RTL5, COMMD9, GRM1, TMTC3, BECN1, LAMP2,
PLAG1, NELL1, RAPGEF2, PRRC1, ATP5PO, PRKAA1, ADNP2, RSC1A1, GRHL2, FBXO32, AMIGO1, RETREG3, NCDN, KIAA0319, TDG, DGKG, ENSG00000258790, IL27RA, PCSK5, HSBP1L1, ZC3H18, ENSG00000173867, ZBTB47, SLC1A2, MEST,
AKAP6, PNO1, RDH11, BIN3, ZNF727, TUBG1, MTSS1, PET117, ERG28, CWC27, FGF7, PKDCC, ZCCHC10, SOS1, AP4B1, IGSF9B, DIP2C, RSPRY1, CYB5R5, CACNA1A, GGCT, ARL4A, SCAMP3, SYNPO2, EGLN2,
AARS2, TXNDC9, TMEM131L, RAP1A, MOSPD2, PBRM1, CFAP57, SOCS5, FAXC, ENSG00000273259, LYST, FSIP2, ZMYND11, ENSG00000284820, KAT5, KIAA1549L, DNAJC16, LSAMP, MATN3, ITGA6, MKKS, PRELID3B, LEMD3, PPP2R3A, MOSPD1,
DYNC1I2, ENSG00000291240, OXSR1, RECK, NPIPB15, TUBD1, GUCY1A1, EGFR, SULT4A1, NDUFC2, YWHAZ, HMGCLL1, GAD2, ABCA6, S100B, LSM3, KIAA0408, RAD51C, CD47, UBE2G2, STXBP5, CYFIP2, RAP1GDS1, ZNF181, GUSB,
PRKAR1A, TADA2A, NDUFAF5, ST6GALNAC3, ITCH, SYAP1, PWWP2B, ARHGEF10, KLHL7, CITED2, EPHA6, TET2, VWA8, GPBP1, ARPC5L, XYLT1, ENSG00000285837, SEC23IP, CTSD, INPP5B, ARMCX5-GPRASP2, CHGA, BBS5, MYO5A, PSMG1,
KCTD9, PCSK1, ZNF354C, MTA3, SLN, GALNT13, VAMP1, TMEM130, PHLPP1, NKAP, NBAS, BAZ2B, HRC, ZNF461, CREB3L1, PHF19, FLCN, ELAPOR2, POLM, FAM53B, TIPARP, MRPS30, MLPH, CHST1, LETMD1,
PCSK2, MYH10, CHDH, LTBP1, PREX2, CPNE3, HASPIN, ADAMTS19, STAU2, ABCD3, PPP3CC, HGSNAT, VPS54, ATP9A, RCAN3, DEGS2, SOX6, ENSG00000283765, EFNB2, CDH22, ENSG00000283321, FLII, COL5A2, NOMO2, ITGB1BP2,
FOSB, CPEB3, SREBF1, DNAAF2, RPL36AL, SLC40A1, FBXW7, STYXL2, TSEN34, CLYBL, RNFT1, APOOL, ERC2, VEGFC, PPFIA4, TMPPE, ZMYM4, UBQLN4, ENSG00000254553, DPF3, TCTN2, NCBP1, TMEM14A, CADPS, DNAJC5,
CDHR1, FXN, CCDC110, KIFAP3, NDUFV1, IMPACT, FASTKD2, MB21D2, LRP11, ZRANB1, HECTD2, GPATCH11, TCF25, FOXC1, CCDC71L, COL1A2, GIT2, TRPC5, RPN2, EGFL6, WBP11, CCN2, CDK5R1, VPS13B, CASP6,
GIN1, ZSCAN23, CYBC1, VEZF1, TENM4, POLR3B, NSA2, MRPL44, COL4A5, NDUFAF7, PAK4, CD2BP2, SUSD6, DNAJC24, SLFN5, DNAJC10, RABIF, EFTUD2, ABTB3, NUP54, ZNF723, RGL1, TRIM37, SLC18B1, GAB2,
SRSF6, USP27X, EFR3A, CYP2U1, MTFR1L, DNAJC1, FSTL3, CACNA1C, CABLES1, PCGF5, ENSG00000285791, ACSL1, CENPN, KMT5C, TPRG1L, ZBTB39, RAC1, BIRC6, GRIA3, INIP, TXLNG, PCDHGB3, TMEM132B, BRINP1, VRK2,
UBASH3B, NEURL4, PFDN4, CEP43, GSDME, ARPC1B, MARF1, PPP1R18, ZNF84, AMER2, ZNF639, GEMIN6, CDK1, ABI3BP, NAPG, FAM43A, GJA5, ACER3, DRC11L, SMAP1, LTBP2, MAP7D3, SPATA18, TBC1D8B, NLGN3,
TSPAN18, ZNF230, SNN, SCFD1, YIPF6, TYW3, NUDCD3, CTNNBIP1, ZNF740, NSD3, PCCB, TNKS2, SPRED1, CAPRIN1, STX17, INTS3, CBFA2T3, ABHD17B, ZNF879, SMARCA2, IFT140, ACSS1, ICA1L, WDR83OS, ESR1,
HADHA, NCOR1, MIER2, P2RX7, ANLN, BMP2K, AGPAT5, PAK5, ENSG00000167774, GRID2, NCS1, CEP89, FLRT2, REPS2, ANXA7, ANAPC13, CDAN1, OR3A2, NEXN, SERTAD4, LRRC14, MMP16, NDUFA9, BUB1, SLC30A9,
MRPS5, RNF152, TMEM59L, PTGES3, SETD2, FAM13B, SEMA4F, OSBPL6, BCAT2, BIN1, RBM43, RRS1, ENSG00000256825, ZKSCAN8, SPDL1, CSTF2, SMYD1, MXRA5, NAA38, PPP4R4, DNAJC25, KIF16B, STXBP4, PCDHB12, PCDHGA7,
CTXN3, SRGAP3, BMP5, LRRK2, MSANTD3-TMEFF1, HOXC11, PLRG1, ROR1, ENSG00000267561, CLVS2, GTF2H1, RSRP1, C1orf198, ADGRL4, CMTM6, OTUD6B, PAPPA, ZFP2, MED13L, DGKI, TTC38, ENSG00000257921, COA4, ANKRD13C, ARHGAP32,
TOP2B, PRR3, ELP2, FNTB, PRDM8, HERPUD2, SLCO1A2, CHSY3, NBEAL1, ALDH7A1, PTGR2, FUS, ZNF418, SDC4, ERBB2, POU3F3, EEF2K, ZNF644, DSCAM, DPP10, ENSG00000289685, ZNF654, MESD, UNC5B, FXR1,
PPP1R17, NUP160, YBX3, DOCK7, RAB3A, SH3BP5, SECISBP2, UBE2QL1, MORN4, ATP6V1G2-DDX39B, ACBD7, PRICKLE3, CUL4B, ROCK1, C20orf96, RSAD1, UCHL5, ANKS1B, AKIRIN1, ENSG00000285854, DLEC1, CAMK2N1, CENPV, MON1B, ARSK,
TRIL, SIX2, DENND6A, TRIM44, NOC3L, PTPN9, LRP2, DLAT, NCBP2AS2, MPPED1, MRTO4, THEMIS, NAA35, CCT4, TMEM47, HCFC2, AFF2, AZI2, SHE, EDC3, ADGRD1, TRA2B, BPHL, ZDHHC22, RIMS2,
MNDA, DNAAF9, COX7B, CAPN2, MCF2, PTPN4, GRAMD2B, KAT7, WNT10B, SAR1B, SCD5, CLIC1, SHQ1, TNFSF12-TNFSF13, EIF2AK4, CMSS1, GOPC, ATG12, AC104389.5, ZNF514, MOAP1, ZFP28, CCDC85A, SAMD10, KIF20B,
RRP36, OBSCN, TRAF6, PDLIM1, SCPEP1, ZNF624, DDX21, ENSG00000288520, MYSM1, SNCG, EIF4G3, GPR180, WNT9A, AGPAT1, ARHGAP17, CBX6, UCK2, ENSG00000196826, PPIG, SLC1A5, NEK10, ZNF79, PIP4K2C, NTN4, NRP2,
MSANTD2, ANKRD36, FANCD2, CUL3, TP53INP1, SMG7, ZNF732, SENP7, ABLIM1, SCAMP1, PSG11, ADAM23, SLC24A3, EHBP1, CYP2C8, LARGE1, FBLN7, IMPA1, ETAA1, CDON, TSC1, UIMC1, BORCS8-MEF2B, DEPDC1B, SOX5,
ZNHIT1, TLN2, ISCA1, ZSCAN9, PMPCA, SLC5A3, GATAD2A, TXNIP, RFX7, GNB2, KBTBD12, HTATIP2, FNBP1, NCALD, NUP107, NHERF2, ZBTB48, HS2ST1, TMX3, ZNF729, ITPRIP, PACRG, CEP41, ATL2, ENSG00000269590,
GAD1, GLT8D1, SLC25A27, ICE1, ZNF212, TMEM243, ADRA1B, DKK3, GATM, KCNN3, GSTM3, PDE1B, PRKAB1, H3C4, PRICKLE2, FRRS1L, DMTN, PNPT1, ZDHHC17, ZNF433, IP6K1, FER, NYNRIN, CDH18, EML6,
NFATC3, VMA21, UBA52, ATPAF1, SLC46A1, TCTN1, ZNF354B, C3orf80, SS18L2, RTN3, TMEM131, TNS2, MCPH1, KLF15, BRD8, LRRN1, ADH5, ST7L, ENSG00000283782, DHX9, FAM171A2, CDH3, FAM135B, PCF11, SLITRK4,
PDE3A, SEC14L5, CTSL, FKBP1B, KLC4, TMOD1, PVRIG, SCAPER, PTPRO, MLXIPL, CCDC18, ARMC1, HGF, RRP15, PLD1, ENSG00000281938, FAM131B, TBC1D23, NPRL3, NGLY1, SYT16, TIA1, LAMP5, KLF10, IPO11,
FMNL1, VPS26B, MACROD2, ATP1B4, TMEM263, MVP, USP32, CCDC15, ATP6V0D1, ANKRD28, FUT9, SPPL2A, SMIM48, CCNT2, APOL2, ENSG00000197991, POC1B, KCNK5, C9orf72, WDTC1, CCNY, ST8SIA5, ARCN1, SAA2, HELQ,
NLN, AGFG1, IDS, B2M, APOLD1, YAF2, COX6A1, ARMC10, PRC1, TMEM38A, TMEM132D, KCNN4, FOXP2, SCAMP4, SORCS1, VEGFA, ZNF100, ARV1, KIF5B, PAIP1, FAM227A, ANK2, STMN2, MRNIP, ONECUT2,
MCF2L2, ANKRD40, ZZZ3, CFAP44, GABBR1, PLAC8, CEP78, PIAS1, HSPA13, ZNF224, ENSG00000267022, SLCO4A1, GFRA1, TAF4B, USP16, OXR1, LUM, SLC30A5, LEPROT, DCTD, MLLT6, PRMT3, ENSG00000289720, ARL13B, SLC26A11,
FBXW11, CCDC144A, HOXA1, ENOX1, FBXO43, NBPF12, TUT4, USP25, SLC39A13, SNX2, CDH10, GORAB, RCOR3, IFT46, SCAMP5, GCC2, SNAI2, DPP6, ZNF566, PHF10, PCDHGB6, BRIX1, NCAN, ACOT7, TIMM13,
NOL4L, MOB3B, HMOX2, DDX55, EEA1, SYT1, HACD3, NT5E, MGAT4C, YPEL5, GTF2F2, SLF1, ME1, HSD17B10, USP5, DLGAP1, DNAJB14, XAB2, TOPBP1, TMEM196, GABBR2, ENSG00000288699, EFNA5, ACAT1, ABCD2,
CLOCK, HP, CRTAC1, ENSG00000285982, YPEL1, RAB21, MYRIP, RAB37, MAP2K5, HNRNPLL, ARMC8, FZD3, ZNF177, SLC7A4, PANK1, SP2, CARHSP1, LRRC8B, SRSF1, MBTPS2, IER2, HMCN1, UNC13C, FGF13, NFKBIZ,
RHNO1, NSMAF, PSAT1, PPP1R10, CEP44, ENSG00000255330, IL34, CACHD1, PRKG1, PLAUR, GOLGA6L9, TMEM167B, TTBK1, GRIA4, DAGLA, SALL1, ORM2, VPS33A, THOC2, AFAP1, ITGA4, APBB2, ENSG00000257065, RTKN2, ZNF816,
MYL6, HNRNPD, DLGAP2, PPM1L, ENSG00000263020, BTBD7, NBPF1, ERGIC2, ENSG00000286192, NOL6, POSTN, TPTE, MRAP2, ZFP37, ICE2, ARL15, ELP1, JAK1, ARHGAP26, RPL36A-HNRNPH2, SUV39H1, IFI16, HTR1F, SMIM14, DYRK1A,
NFYC, MYADML2, ARID4A, MXI1, GNL3L, SENP5, SUMF2, RETSAT, PIGR, ZFP82, ID4, CDC14A, NHS, MADD, MERTK, SEMA4D, RAB3IP, TUBB2A, SPRY1, A2M, DOCK11, KLHDC8B, AFP, ATP10D, CEBPB,
CALCOCO1, CCDC9, SOCS6, SEPTIN5, PTP4A1, CAPN15, RNPS1, TUT7, ENSG00000285238, WWC1, NUS1, CDH4, MAPDA, TIE1, RCBTB1, IL33, HELZ, NAV2, DEPTOR, MTBP, CLCC1, MARCHF5, ENSG00000288894, NEK4, ZNF860,
WDCP, PSG2, RIOX2, OPRD1, ICAM1, SERPINE2, TNFRSF1A, TBCK, PTPRM, LRP8, SPTBN1, F5, MCM6, KHDRBS3, KCNJ10, PNLIP, SMYD5, ZBTB1, DOCK8, ZNF708, C1orf116, OGFRL1, SGO1, GLUD1, PABIR2,
ENSG00000259522, TM9SF2, ENSG00000257390, LRRTM3, LRRC4C, ANKRD42, OPRL1, FOXJ3, PACSIN1, CHN1, TMEM184B, TIMM17A, BTAF1, SEPTIN6, VGLL4, NKRF, ENSG00000286098, SEMA4A, PPP2R2B, PCNX1, H2AJ, ZNF175, CTDSP1, RC3H2, LARP4B,
IDE, MAGED1, SLC6A12, ERBB4, ASPNAT, HSPB8, SAP18, LOX, ABHD18, ARFGEF1, KLF11, RELA, PCNT, PIBF1, TSPAN5, BTN2A2, HECTD4, CASD1, ENSG00000288258, THADA, TEKT2, MBLAC2, GLG1, ZC3HC1, SEC24A,
PRKD2, LIG4, KLHL24, LCMT1, MBD4, TRAPPC14, ZBTB49, MAP2K4, PLEKHA5, KCNIP4, ST3GAL1, FIS1, RSL1D1, ULK2, CLASP2, CALD1, GRID1, ENSG00000256206, SERAC1, PALD1, SUDS3, ABCC1, CEMIP2, TSPOAP1, CBLL1,
SP4, LATS2, GPC3, PHACTR3, PCDHA12, CUX2, PCDHGA10, LOC128031833, CLDN1, ZDHHC23, IFNAR1, FBXO22, OSCP1, CLSPN, MED29, TRIM23, ARRDC3, CRISPLD2, TIPRL, FRRS1, RASA2, MAU2, ARL3, SH3KBP1, DOP1B,
SACS, ORAI2, STRADA, TIFA, PCGF2, PLSCR3, SGCB, DHX35, PPIL1, LSM14A, DNM3, CTSS, WDR19, USP53, MOB4, GALNT11, EZH2, RSPO2, PLG, RASGRF2, IPO8, PRKCB, GAS2L1, TMC6, SUCO,
TTBK2, DNAH9, CALHM6, ZNF646, UNC13A, GNAQ, PSMC5, SS18L1, CCNA2, NALF1, PTER, ESRRG, PCDHGB1, DIAPH2, NUDT15, GOLGA6L4, MINPP1, MLIP, TAGLN3, ENOPH1, DHX29, ATXN7L1, SYNE3, FIBCD1, NBPF19,
MCM3, MRPL50, DGKB, ZNF560, LEF1, OSBPL8, ABCG1, MTX2, IKZF3, AIMP1, COL5A1, LYRM1, LIPH, PHKA2, UXS1, UBR5, DNAJC18, MAPK14, HLTF, IRF2BP1, POU3F4, ABCB9, ACLY, TAS2R46, FBH1,
PRDX6, GDI2, CMC4, HMCES, CMTM4, SUPV3L1, UMPS, GOLM1, DYNC2I1, USP2, IL1R1, POFUT3, HHIP, SH3PXD2A, PDE5A, ACAA2, THNSL1, CGNL1, ZNF625-ZNF20, NTNG1, GREM1, KIDINS220, ANXA1, RYR3, FAM241A,
ABL2, ZC3H6, TDP2, FZD8, HTATSF1, TRPM3, PI4K2A, CEP20, MCFD2, TMEM203, ZNF584, FNBP1L, AJUBA, ADARB1, ATP2B2, RELB, STX16, SPEF2, USP40, ST18, AP1AR, NKTR, ZNF521, DCLK2, ELMOD1,
RWDD2A, DERA, LETM2, IGDCC3, AGTPBP1, RCBTB2, LMO7, AHCTF1, MYO15A, HYLS1, ENSG00000213204, RTF1, ZNF674, PRMT2, IL17RC, PDAP1, COL16A1, DCUN1D4, EIF3J, BUB1B, CDKL2, SLC25A44, ERAP1, SZT2, LPAR1,
WDR17, UBTD2, ENSG00000285130, ZSCAN26, TMEFF2, TTC13, ZFC3H1, NFASC, RDH10, PTPRR, CERK, FBN2, SLC25A38, DELE1, PWP1, USP31, CFH, FAM124A, ST14, NOL8, ENSG00000287856, JKAMP, ATF1, PPP2R2C, CPSF1,
DCAF16, C11orf96, TET1, RET, SLIT2, CHAC1, PALM2AKAP2, UTY, AKAP13, ANKRD1, GALNT8, ACTR3, ANP32E, PMAIP1, ATAD2B, CABYR, TSPYL2, DCC, ENSG00000273398, LRRC66, KLHDC1, ZNF790, FKTN, EI24, ARMCX3,
ZNF574, SCN2A, KLHL12, CSRNP2, NCOA6, MLST8, SPATS2, ZNF114, ZNF606, GET4, TAB3, SIRPA, PDK4, ALDH5A1, ZNF718, SH3BP4, TARBP1, PALLD, ABHD10, CEP95, HACE1, SRSF4, SNX19, GNE, PPP4R3B,
RBBP6, PPP3CA, ATP8B2, CNR1, SNUPN, DCX, DPY19L4, DHRS7, AHSA1, PAMR1, KLHL22, COL5A3, DGUOK, CTBS, GPRASP3, NUAK1, IFI44L, RNF115, GLUD2, CHD8, SDCBP, GIGYF2, GPR52, TRMT10A, DSCAML1,
SOAT1, SCN9A, ARFGEF2, FANCA, UMOD, RNF14, TCFL5, ADAM12, IL33R, MED4, PFKFB3, MARCHF3, FAM3C, NIBAN2, KCNK2, PTPRU, ZCRB1, PCDH8, MAPK8IP2, ITGA9, LRP12, USP30, NKX3-1, METTL9, ENSG00000286185,
DLG2, TRMT2B, FGF2, DDR1, ATF6, CTXN1, SLC12A5, TEX10, GAB1, ELOVL1, XKR4, GFPT1, SMOC1, NHLRC1, FMNL2, BLTP3B, SEPHS2, RFXAP, PIGG, SEC63, GIMAP1, PCDHB7, RAI1, CNDP2, SCN8A,
TRIP12, TTLL5, ARFGEF3, SEC11A, KIF21B, CDC123, GFRA2, PRRT1, MAPT, HNRNPA0, MTMR10, METTL23, PFKL, ITPR2, SEC14L2, ATP6AP1, ING1, RNMT, SENP2, PDCD10, FCGBP, BCAP29, KIF23, FHIP2A, RP2,
THSD1, TMEM87B, CNTN4, RPSA, MOCS2, ZNF554, ENSG00000256500, SPOCK3, ATP6V1G1, WASHC3, MFAP3L, WSCD1, CTTN, CDK14, PPM1E, PRKAB2, CSGALNACT2, DAAM1, PTPN13, ADAMTS2, TBC1D22B, INSM1, DNAJB12, CDK8, MAP3K7,
NOP9, RGS5, MAML3, TAGLN, UNK, ENSG00000260170, CTR9, KLF8, FBLN5, KMT2B, PLA2G4A, SNRNP27, HDHD3, GBF1, TPBG, ZNF808, GLRA3, SOS2, PDZD2, MICU3, PLPP1, PLEKHG1, SENP1, CBLN1, APOB,
MAST4, RAD54B, CARMIL2, SNX4, LNX1, PDLIM5, OPRK1, ELMO1, FUNDC1, ZBTB11, RASA1, SLC8A1, ENSG00000290146, CLSTN2, KDM5C, PAFAH2, SELENOS, KCNMA1, ARPP21, OLFM1, OSBP, ERBIN, SUPT20H, ASXL3, GABPB1,
CNST, TMEM135, ZWILCH, HIVEP2, NEK11, ZNF236, THAP2, DSC2, NPIPB13, GAREM1, ZHX2, MAPK10, RIMS1, SETDB1, HTR2A, ZBED4, TMEM248, SYT14, SRSF8, METRN, AP5M1, ENSG00000241489, TTLL11, SSRP1, PMEPA1,
FMN2, GNB4, FLVCR1, CCT8, YTHDC2, MAP4K3, MARCHF8, RNF114, CTNNA3, HSPD1, LSM5, FRAS1, KLHL18, ARHGAP11A-SCG5, CEPT1, POMK, DGAT1, SGSM2, SNRPN, BRPF3, THUMPD3, PRUNE2, PLEKHF2, PLA2G15, FRY,
AQP4, ENSG00000255872, CLEC2D, PPARA, RGS10, NLGN1, TBC1D31, NOVA1, DPH2, PINK1, VPS26A, KIF4A, ACOX3, KDF1, TMX1, ZNF30, RASSF2, ANKMY2, GDA, GFOD1, ATPSCKMT, SLIT1, SPART, ALPK1, FOXA1,
DCUN1D5, LAMA2, MFF, HNRNPA2B1, SKA2, ARL6IP5, DROSHA, NOP2, IDI1, AP3M2, SPG11, RRP8, SPTLC3, MPPE1, KNTC1, SGPP1, CPS1, ARK2C, KDM2B, SEMA6B, PHLDB2, ENSG00000288640, SNAPC3, DMXL1, PSG5,
IFRD2, BORCS7, TPT1, XAF1, INTS8, KLF12, LPCAT2, TUBGCP3, GPR157, ITGB8, CPT2, PMPCB, YY2, PCID2, CDH1, ZW10, APOA1, FLI1, DCAF6, SBF2, HK2, RGS12, CASQ2, LONRF2, EMC8,
OLFM3, LONP2, SVOP, ADCY3, GAS7, ARHGAP39, GOLT1B, IFIH1, PHYKPL, GPR27, ARHGAP12, NSUN4, PPIL2, CNN3, AK9, ABI2, IRF9, FNDC4, BAK1, TUG1, TNFSF13, LYSMD3, DNAJC12, N4BP3, PM20D2,
FBXL19, DEGS1, CPSF3, ENSG00000262660, STX12, PDE4DIP, CELF2, UBE2N, CAVIN3, MGST3, PIGBOS1, NOX4, MYO1E, STK3, VEZT, ELAC2, DYM, CYRIA, TACR1, ENSG00000273217, LANCL1, C5orf15, YTHDF2, CUL4A, NRG2,
SCCPDH, ENSG00000275163, ZFP14, PLXNC1, NAP1L4, ATMIN, NDRG2, DNAJC6, ALDH1B1, DDAH1, HDHD5, RUFY3, ARFGAP2, CRYZ, ITPK1, CHRDL1, OCIAD2, CATSPERT, NDUFS1, RAPGEF5, TRA2A, TXNDC5, ZNF85, ELOVL4, CA8,
ENSG00000285602, WASHC5, GMFB, GRN, STARD8, GALNT10, CKAP5, MGP, WDR48, GSTCD, ENSG00000290183, ADAMTS10, FERMT2, NHERF1, SACK1G, SERTM1, TCIM, TCOF1, GALNT4, CTSF, HAUS6, SSTR1, PRPF4, YIPF4, TTC4,
MROH7-TTC4, TXNDC16, PCDHA3, CDC42SE2, TFPI2, AGAP2, NPAT, GPX3, TUBGCP6, IGF1, NBDY, WWTR1, PPP2R5C, ABCC5, DZANK1, MGLL, ZSCAN29, GPNMB, ZC3H14, TSHZ2, ALDOA, MPHOSPH9, SFMBT1, TMOD2, ERCC5,
RGPD6, PHPT1, VPS13A, SLC12A4, AGBL5, NDUFA6, PIK3CA, STARD13, TAF4, METTL1, KPNA5, WNT2B, IQSEC1, GPN3, MN1, CACNA1B, NRCAM, CCDC125, EXOC8, ADORA2B, RALGPS1, SLCO1C1, PGAP1, C22orf39, SHPRH,
GRIN2B, DEPDC5, UBE4B, UGGT2, NINL, DLD, CHMP6, PTPRC, UQCRC1, STAT5B, ENSG00000266302, CNN2, ZNF677, C3, PRIMA1, CUL2, BAZ1B, GOLM2, SHANK2, IRF2, BAG6, TMEM181, UBE2J1, PSME4, ARX,
ADCY6, PIMREG, KSR1, TYRO3, DCN, SYT17, HMGB1, NAT10, MIA3, GABRA1, NAXE, STRN3, CDH20, TWSG1, CHTF8, NPIPB12, PDS5A, SEMA3G, ENGASE, CAMTA1, XPNPEP1, CYP7B1, SNF8, PARP4, CEP83,
SEZ6L, ZNF728, SMG1, GABRB2, GABRA4, KCNA4, AR, SYT4, PCDH12, AKR7A2, WDR47, ERCC6L2, RBM28, LRRC41, MPP1, IQCN, ENSG00000285991, ZKSCAN4, CTH, RPAP3, REEP5, KLHDC2, THOC6, TRNP1, PTPN3,
ENPP1, ADCY5, SLC6A8, FBXO38, ZC3H11A, AIRIM, CD302, ARPC5, CYBB, TRIM39, API5, ZNF365, BRAF, GPRASP1, SLC44A1, PIKFYVE, AFF3, GPM6A, NDUFAF1, ARHGEF26, MBLAC1, PGRMC2, SALL4, SMG5, BCAS2,
SIX4, UQCRB, FANCL, CC2D2A, ACTR3B, NAMPT, FRA10AC1, ZNF676, NDST1, SMIM43, IER3, HAND2, SPATA7, GRB10, BICRA, CHRNB2, ZNF783, PDHX, TMEM144, TTC12, PALS1, PCDHA13, STK38L, SLC37A1, WDFY1,
H4C13, GOLGA7B, CDH12, PFKFB4, ZNF641, OXCT1, ARHGAP44, PKP2, UBLCP1, ENSG00000284461, ATE1, LOC112694756, HMGN2, ITGB3, NAP1L2, VPS37B, WWP2, ENSG00000283228, COL4A1, PHACTR2, SASH1, RPA1, DRD1, GLRA2, PIK3CB,
PSME3IP1, TMPO, PCDHGC5, ATP8A2, SLC71A1, RBM24, CEP72, LAMA5, PMS1, TUBA8, AP2S1, FMC1-LUC7L2, PRPS1, ZNF670, FIG4, BRINP3, SLMAP, RAP2C, SCN3B, LRRTM2, DNAJC11, PCMT1, SLC38A1, GOT1L1, RHEB,
CCAR1, SLC4A10, UNC79, FAM120B, TRMT11, EFEMP1, NEO1, DTWD1, IQGAP1, LACTB, MPP7, DENND5B, CCDC28A, CDK3, SORBS1, SLC1A1, TPR, GUCY1B1, L3MBTL2, TCEA3, SIMC1, VAMP7, MCTS1, TUBA1B, KCNK3,
FST, STYK1, DDX20, OTX1, ANKRD26, DPH3, CSMD2, POLG2, GPRC5A, RNGTT, SLC24A2, CWC22, RNF128, UNC13B, CBX5, YLPM1, RIGI, DUS4L, FZD5, AP3B1, GRHPR, SLBP, ERLIN2, FIP1L1, BAG2,
NOL10, PDE10A, TUBGCP2, AMFR, NEIL3, ASTN1, CHKA, MED16, MOCOS, PPFIA2, DENND2C, LRRC4B, ANPEP, GPSM2, CEP55, TMUB2, CCPG1, PINX1, TPD52L2, NDUFA12, ATXN10, GMEB1, MRPS2, PRDM16, NFS1,
RBIS, TIGD2, ZNF570, EFS, CHST2, HERC3, PCDHA8, EEIG1, ZFP3, PTPRD, OTUD3, NDRG4, HLA-DRB5, KCNAB2, CA12, ENSG00000286132, SLC13A3, DCAF5, L2HGDH, LZTS3, ZNF214, NRF1, DDX46, SLC35A3, IPO13,
ENSG00000288683, SLC35F1, EIF1B, ZFYVE9, MARCHF1, MASTL, RNASE6, NUDT4, CSNK2A1, ZNF141, ENSG00000267261, ENSG00000264187, DDB1, MRO, PTPRB, SEZ6L2, IKZF2, MON2, TMCC3, NDFIP2, HDAC4, ARHGAP42, SLITRK2, ATP6V1C1, CFL2,
PIP4K2B, ZNF407, ADD1, ZNF711, SLA, RBM27-POU4F3, SGTB, SLC24A4, KDM5D, MAN1C1, CTIF, UBE3B, CCNE2, ZNF207, ATF7IP2, PATZ1, ABHD6, PNMA8A, EIF2AK1, NNAT, BICD1, MPZL3, NCOA7, ZNF618, TRIM67,
DCUN1D1, MBNL2, RNF11, GNPAT, ELN, DENND4A, ZBTB18, TMEM214, TAF9B, CLPTM1L, RTF2, APLNR, DCAF1, GRIN1, COA5, SORCS3, PRKACA, HNRNPM, GEN1, DHX8, CASTOR2, ZNF611, DCPS, TRPS1, PGM2L1,
TYW5, TRMT61B, IBTK, CEP126, CYB561A3, BMPER, MDM4, TAFA1, EEF1G, TOMM34, FBXO30, CP, POLN, DOCK9, TMEM128, ZNF337, BTBD8, RABGGTB, LRFN1, NAA15, S1PR5, SNX24, SULF1, SYNM, LMO3,
RAI14, SNX33, RIOX1, RABL3, NOL9, TFDP2, HMGN4, SUMO1, JAZF1, RPL37A, PTPRJ, GCA, POLG, IKZF5, ZNF300, SEPT5-GP1BB, ZFYVE26, PRORP, SRRT, STX16-NPEPL1, FGF14, AUTS2, VPS37A, PCNX3, PITPNC1,
APPL1, EPC1, DCHS1, DCLRE1A, SCG3, PPARG, ATP11B, PHF6, INTS7, ABCG5, SNX21, ZBTB14, OS9, SEC31A, ANGPTL1, TIMM50, BBS2, PELI3, TRIP6, PRDM10, BTF3L4, PGS1, NARF, PDGFRA, CHURC1-FNTB,
TCP11L2, TM2D2, CDCA7, TEC, RABGAP1, SNAP47, MBNL3, SEMA3C, ENSG00000248751, CCNE1, PCBP1, PCDHAC2, STK39, MTRES1, MAD2L1, KIF11, IL10RB, PANX1, JTB, TANC2, CNDP1, RPS6KA1, HNRNPA3, TNS3, TMEM115,
SLC6A16, RNF144A, ENSG00000284292, FAM199X, BCAR1, SLC9A3, CCDC82, USP14, LAMA3, CRACDL, BEND3, GMCL1, ABCE1, FKBP3, LRRC7, FHDC1, TBC1D15, RAB3GAP1, ERH, EXOSC6, ENSG00000286001, CNIH4, RYR2, RNF139, TRERF1,
TRIO, EIF5B, ELL2, WDR41, KBTBD8, ATP6V1A, RALGAPA1, ADM, PREPL, SLC7A2, VANGL1, URB1, CCDC112, TCAIM, MZT1, RRP12, TMEM92, LIPG, ICAM5, SPOP, ZNF285, SNTB2, NIPA2, AP4E1, ATP6V1B2,
RFTN2, ENSG00000289694, NIPAL4, CHAF1B, SERPINA3, SRRM4, RGS2, COX15, ECD, SLC25A17, RAD54L2, SMC1A, MAPK9, PLCG1, NAV3, TSC22D1, GPM6B, EPHA7, CAMKV, ARHGAP45, TMEM39A, EXTL3, ZNF595, CHCHD7, DBR1,
INTS6, CIPC, TBK1, DNAI3, RAB2B, ATP6V0A2, SNX5, PREX1, ESAM, MAN2A2, TEX15, TTC8, LMO4, FERMT3, LIMK1, MRPS14, GEMIN7, RAB12, BCKDHB, RNF43, LGI2, PRDM1, AKNA, TMEM60, OSMR,
PXK, EMSY, ENSG00000288564, USP45, OSBPL11, STX7, AVPR1A, FRS2, ENSG00000290315, PCNX2, KCNS1, CDC16, SUV39H2, TSNARE1, RNF217, SOX11, KBTBD11-OT1, ZFHX2, SMARCA4, VARS2, SBDS, REC8, ENSG00000288721, SNX7, FBXO44,
ACOT4, R3HDM1, LYPD6, CDYL2, NRXN2, AHCYL2, C6orf120, ARMCX1, CNTNAP1, TSPAN2, PTX3, SGIP1, ARHGEF4, QPCT, SOBP, HMG20A, BICDL1, ZNF23, MRPL12, FAM204A, ENSG00000289027, ZNF487, KLHDC4, ZEB2, TENM3,
IRAK4, MECOM, SERP1, FAR1, BLOC1S5-TXNDC5, ENSG00000285779, LPGAT1, TMED2, TMEM267, GSN, RAD17, TNPO3, MYLIP, CCSAP, SOWAHC, BARD1, ATP13A4, ZNF836, CETN2, RFK, ZNF280D, SH3GL2, ATRNL1, ENSG00000288698, YME1L1,
VDAC1, TTC9, COMMD8, CEBPZOS, USP11, ITIH4, VWF, DCTN1, PRPF40A, TNIK, IL6ST, ABCB1, KIFBP, ARHGAP21, MAP7, PATJ, TRIM32, DHTKD1, PSMB1, RBM23, UNC80, NOD1, DTX3L, E2F3, CACNA1D,
BLZF1, CLCN2, AKT1, KLF9, POLR1G, PCDHA11, ENSG00000261611, TNC, SIPA1L1, GUF1, PARP14, KBTBD3, SLC25A40, FOXO3B, SGK1, RAB5IF, ZNF99, ADGRL3, RBM4, FEM1A, C21orf91, PFAS, ZDHHC21, GLCE, TMEM91,
PRKAR2B, GDAP2, ARNT, SLC4A8, ZMAT4, PPP1R12C, DPYSL3, MTNAP1, ENDOV, RRM2, HOMER1, PDE4D, ECI2, NCK2, ANAPC16, ANO10, CDC23, NUDT11, KCNC2, ALG9, SIDT2, FOCAD, GABARAPL2, SMG6, MTURN,
PEX5L, TJP1, WSCD2, FAM114A2, KIT, EVC2, ZNF671, ZNF697, PLCH1, C1QBP, CACNA2D3, APOL6, PCDHA4, ENC1, ZNF35, PCDHGA2, CDH11, FBXO42, AKAP10, NRARP, PIGA, IVD, PRR12, MAP2, ZNF416,
PDIK1L, RBFA, FBXL20, YPEL4, TOM1L1, BCLAF3, LIMA1, PAWR, AIG1, ZNF548, HSDL1, ENSG00000261915, TTC14, GCNT4, NUP37, TGFBR3, ADGRV1, GLP1R, SNX10, NXPE3, CXXC4, CDC34, SAYSD1, CXCL3, FNDC3A

microRNA: hsa-miR-181b-5p
